microRNA set: NLRP1
Species: Homo sapiens
Database: miEAA, miRTarBase mature

microRNAs (1):
hsa-miR-335-5p
